NADH pyrophosphatase activity
Gallus gallus, Gene Ontology annotations

Catalysis of the reaction: NADH + H2O = AMP + NMNH + 2 H+.

Identifier: GO:0035529
Synonyms: NADH diphosphatase activity; NADH pyrophosphohydrolase activity
Parent terms: is a dinucleotide phosphatase activity
Aspect: molecular function
Evidence codes: IBA biological aspect of ancestor; IEA electronic annotation

Genes annotated directly (3):
- A0A8V0XG24: enables, IBA; IEA
- SELENOO (selenoprotein O): enables, IEA
- NUDT12 (nudix hydrolase 12): enables, IBA; IEA
